Phenotype: increased cell population growth on glycerol and galactose carbon source
Species: Schizosaccharomyces pombe
Database: PomBase single-locus phenotype annotations
Description: A vegetative cell population growth phenotype in which cell growth is increased relative to normal in a medium containing glycerol and galactose carbon sources.
Identifier: FYPO:0009101
Synonyms: increased vegetative cell growth on glycerol and galactose carbon source
Parent terms: is a increased vegetative cell population growth

Genes whose perturbation gives this phenotype (185):
- acb1: acb1delta (deletion, cell growth assay) PMID:37787768
- ada1: ada1delta (deletion, cell growth assay) PMID:37787768
- adn2: adn2delta (deletion, cell growth assay) PMID:37787768
- agl1: agl1delta (deletion, cell growth assay) PMID:37787768
- ago1: ago1delta (deletion, cell growth assay) PMID:37787768
- aly2: aly2delta (deletion, cell growth assay) PMID:37787768
- apm3: apm3delta (deletion, cell growth assay) PMID:37787768
- art1: art1delta (deletion, cell growth assay) PMID:37787768
- arv1: arv1delta (deletion, cell growth assay) PMID:37787768
- atf1 (Atf-CREB family transcription factor Atf1): atf1delta (deletion, cell growth assay) PMID:37787768
- bch1: bch1delta (deletion, cell growth assay) PMID:37787768
- bdc1: bdc1delta (deletion, cell growth assay) PMID:37787768
- brl2: brl2delta (deletion, cell growth assay) PMID:37787768
- bud20: bud20delta (deletion, cell growth assay) PMID:37787768
- bud23: bud23delta (deletion, cell growth assay) PMID:37787768
- byr3: byr3delta (deletion, cell growth assay) PMID:37787768
- cbp1: cbp1delta (deletion, cell growth assay) PMID:37787768
- ccq1: ccq1delta (deletion, cell growth assay) PMID:37787768
- cdt2: cdt2delta (deletion, cell growth assay) PMID:37787768
- cgs2: cgs2delta (deletion, cell growth assay) PMID:37787768
- cid12 (poly(A) polymerase Cid12): cid12delta (deletion, cell growth assay) PMID:37787768
- clr4: clr4delta (deletion, cell growth assay) PMID:37787768
- cpc2 (40S ribosomal protein RACK1): cpc2delta (deletion, cell growth assay) PMID:37787768
- cti1: cti1delta (deletion, cell growth assay) PMID:37787768
- ctr1: ctr1delta (deletion, cell growth assay) PMID:37787768
- cyc3: cyc3delta (deletion, cell growth assay) PMID:37787768
- cys12: cys12delta (deletion, cell growth assay) PMID:37787768
- dbl2 (DNA recombination protein Dbl2): dbl2delta (deletion, cell growth assay) PMID:37787768
- dbp3: dbp3delta (deletion, cell growth assay) PMID:37787768
- dcd1: dcd1delta (deletion, cell growth assay) PMID:37787768
- dcn1: dcn1delta (deletion, cell growth assay) PMID:37787768
- dhm2: dhm2delta (deletion, cell growth assay) PMID:37787768
- dre4: dre4delta (deletion, cell growth assay) PMID:37787768
- dsk1: dsk1delta (deletion, cell growth assay) PMID:37787768
- dus3: dus3delta (deletion, cell growth assay) PMID:37787768
- eaf6: eaf6delta (deletion, cell growth assay) PMID:37787768
- eaf7: eaf7delta (deletion, cell growth assay) PMID:37787768
- eap1: eap1delta (deletion, cell growth assay) PMID:37787768
- ecm33: ecm33delta (deletion, cell growth assay) PMID:37787768
- efc25: efc25delta (deletion, cell growth assay) PMID:37787768
- eng1: eng1delta (deletion, cell growth assay) PMID:37787768
- eno101: eno101delta (deletion, cell growth assay) PMID:37787768
- erg28 (Erg28 protein): erg28delta (deletion, cell growth assay) PMID:37787768
- erp2: erp2delta (deletion, cell growth assay) PMID:37787768
- fep1: fep1delta (deletion, cell growth assay) PMID:37787768
- gma12: gma12delta (deletion, cell growth assay) PMID:37787768
- gsk31: gsk31delta (deletion, cell growth assay) PMID:37787768
- hem3: hem3delta (deletion, cell growth assay) PMID:37787768
- hip1 (histone chaperone Hip1): hip1delta (deletion, cell growth assay) PMID:37787768
- hmo1: hmo1delta (deletion, cell growth assay) PMID:37787768
- hob3: hob3delta (deletion, cell growth assay) PMID:37787768
- hpz2: hpz2delta (deletion, cell growth assay) PMID:37787768
- ies6: ies6delta (deletion, cell growth assay) PMID:37787768
- imt3: imt3delta (deletion, cell growth assay) PMID:37787768
- ipk1: ipk1delta (deletion, cell growth assay) PMID:37787768
- med1: med1delta (deletion, cell growth assay) PMID:37787768
- med6: med6delta (deletion, cell growth assay) PMID:37787768
- mid2: mid2delta (deletion, cell growth assay) PMID:37787768
- mph1: mph1delta (deletion, cell growth assay) PMID:37787768
- mpn1: mpn1delta (deletion, cell growth assay) PMID:37787768
- mrs3: mrs3delta (deletion, cell growth assay) PMID:37787768
- mug165: mug165delta (deletion, cell growth assay) PMID:37787768
- mug24: mug24delta (deletion, cell growth assay) PMID:37787768
- mug8: mug8delta (deletion, cell growth assay) PMID:37787768
- mus7 (DNA repair protein Mus7/Mms22): mus7delta (deletion, cell growth assay) PMID:37787768
- myo52: myo52delta (deletion, cell growth assay) PMID:37787768
- nab2 (poly(A)-binding protein Nab2): nab2delta (deletion, cell growth assay) PMID:37787768
- nas6: nas6delta (deletion, cell growth assay) PMID:37787768
- new14: new14delta (deletion, cell growth assay) PMID:37787768
- nse5: nse5delta (deletion, cell growth assay) PMID:37787768
- nup124: nup124delta (deletion, cell growth assay) PMID:37787768
- nup37 (nucleoporin): nup37delta (deletion, cell growth assay) PMID:37787768
- ogm4: ogm4delta (deletion, cell growth assay) PMID:37787768
- omh1: omh1delta (deletion, cell growth assay) PMID:37787768
- pab2: pab2delta (deletion, cell growth assay) PMID:37787768
- pet2: pet2delta (deletion, cell growth assay) PMID:37787768
- pfd3: pfd3delta (deletion, cell growth assay) PMID:37787768
- pfd4: pfd4delta (deletion, cell growth assay) PMID:37787768
- pfd6: pfd6delta (deletion, cell growth assay) PMID:37787768
- pho84: pho84delta (deletion, cell growth assay) PMID:37787768
- pro1: pro1delta (deletion, cell growth assay) PMID:37787768
- pvg2: pvg2delta (deletion, cell growth assay) PMID:37787768
- pvg3: pvg3delta (deletion, cell growth assay) PMID:37787768
- pvg5: pvg5delta (deletion, cell growth assay) PMID:37787768
- pxr1: pxr1delta (deletion, cell growth assay) PMID:37787768
- rad24: rad24delta (deletion, cell growth assay) PMID:37787768
- rad50 (DNA repair protein Rad50): rad50delta (deletion, cell growth assay) PMID:37787768
- rdp1: rdp1delta (deletion, cell growth assay) PMID:37787768
- res2 (MBF transcription factor complex subunit Res2): res2delta (deletion, cell growth assay) PMID:37787768
- rex1: rex1delta (deletion, cell growth assay) PMID:37787768
- rex4: rex4delta (deletion, cell growth assay) PMID:37787768
- ric1 (Rab-specific(Ryh1/Ypt6) Ric1-Rgp1 guanyl-nucleotide exchange factor subunit Ric1/Sat4): ric1delta (deletion, cell growth assay) PMID:37787768
- rlc1: rlc1delta (deletion, cell growth assay) PMID:37787768
- rpa12: rpa12delta (deletion, cell growth assay) PMID:37787768
- rpa34: rpa34delta (deletion, cell growth assay) PMID:37787768
- rpl1101: rpl1101delta (deletion, cell growth assay) PMID:37787768
- rpl1201: rpl1201delta (deletion, cell growth assay) PMID:37787768
- rpl1601 (60S ribosomal protein uL13): rpl1601delta (deletion, cell growth assay) PMID:37787768
- rpl1701: rpl1701delta (deletion, cell growth assay) PMID:37787768
- rpl1702: rpl1702delta (deletion, cell growth assay) PMID:37787768
- rpl2001: rpl2001delta (deletion, cell growth assay) PMID:37787768
- rpl2102: rpl2102delta (deletion, cell growth assay) PMID:37787768
- rpl2401: rpl2401delta (deletion, cell growth assay) PMID:37787768
- rpl2801: rpl2801delta (deletion, cell growth assay) PMID:37787768
- rpl3202 (60S ribosomal protein eL32): rpl3202delta (deletion, cell growth assay) PMID:37787768
- rpl35A02: rpl35A02delta (deletion, cell growth assay) PMID:37787768
- rpl3702: rpl3702delta (deletion, cell growth assay) PMID:37787768
- rpl39 (60S ribosomal protein eL39 RPL39): rpl39delta (deletion, cell growth assay) PMID:37787768
- rpl4301: rpl4301delta (deletion, cell growth assay) PMID:37787768
- rpl702: rpl702delta (deletion, cell growth assay) PMID:37787768
- rpp102: rpp102delta (deletion, cell growth assay) PMID:37787768
- rpp203: rpp203delta (deletion, cell growth assay) PMID:37787768
- rps1002: rps1002delta (deletion, cell growth assay) PMID:37787768
- rps101: rps101delta (deletion, cell growth assay) PMID:37787768
- rps1101: rps1101delta (deletion, cell growth assay) PMID:37787768
- rps1102 (40S ribosomal protein uS17): rps1102delta (deletion, cell growth assay) PMID:37787768
- rps1201: rps1201delta (deletion, cell growth assay) PMID:37787768
- rps1401: rps1401delta (deletion, cell growth assay) PMID:37787768
- rps1701: rps1701delta (deletion, cell growth assay) PMID:37787768
- rps1702: rps1702delta (deletion, cell growth assay) PMID:37787768
- rps2202: rps2202delta (deletion, cell growth assay) PMID:37787768
- rps2401: rps2401delta (deletion, cell growth assay) PMID:37787768
- rps2601: rps2601delta (deletion, cell growth assay) PMID:37787768
- rps2801: rps2801delta (deletion, cell growth assay) PMID:37787768
- rps2802: rps2802delta (deletion, cell growth assay) PMID:37787768
- rps401: rps401delta (deletion, cell growth assay) PMID:37787768
- rps402: rps402delta (deletion, cell growth assay) PMID:37787768
- rps403: rps403delta (deletion, cell growth assay) PMID:37787768
- rps502: rps502delta (deletion, cell growth assay) PMID:37787768
- rps801: rps801delta (deletion, cell growth assay) PMID:37787768
- rsv1: rsv1delta (deletion, cell growth assay) PMID:37787768
- rtf2: rtf2delta (deletion, cell growth assay) PMID:37787768
- rtt109: rtt109delta (deletion, cell growth assay) PMID:37787768
- rud3: rud3delta (deletion, cell growth assay) PMID:37787768
- sde2: sde2delta (deletion, cell growth assay) PMID:37787768
- sec6102: ssh1delta (deletion, cell growth assay) PMID:37787768
- sft1: sft1delta (deletion, cell growth assay) PMID:37787768
- sgf11: sgf11delta (deletion, cell growth assay) PMID:37787768
- sgp1: sgp1delta (deletion, cell growth assay) PMID:37787768
- sib1: sib1delta (deletion, cell growth assay) PMID:37787768
- ski2: ski2delta (deletion, cell growth assay) PMID:37787768
- smp4: smp4delta (deletion, cell growth assay) PMID:37787768
- snt2: snt2delta (deletion, cell growth assay) PMID:37787768
- spc1: spc1delta (deletion, cell growth assay) PMID:37787768
- spc2: spc2delta (deletion, cell growth assay) PMID:37787768
- spn3: spn3delta (deletion, cell growth assay) PMID:37787768
- SPOM_SPAC1805.14: SPAC1805.14delta (deletion, cell growth assay) PMID:37787768
- SPOM_SPAC18B11.11: SPAC18B11.11delta (deletion, cell growth assay) PMID:37787768
- SPOM_SPAC18G6.13: eas1delta (deletion, cell growth assay) PMID:37787768
- SPOM_SPAC27E2.11C: SPAC27E2.11cdelta (deletion, cell growth assay) PMID:37787768
- SPOM_SPAC30D11.14C (RNA-binding protein): SPAC30D11.14cdelta (deletion, cell growth assay) PMID:37787768
- SPOM_SPAC3C7.04 (transcription factor): SPAC3C7.04delta (deletion, cell growth assay) PMID:37787768
- SPOM_SPAC683.03: SPAC683.03delta (deletion, cell growth assay) PMID:37787768
- SPOM_SPAP8A3.07C: aro3delta (deletion, cell growth assay) PMID:37787768
- SPOM_SPBC1198.03C: SPBC1198.03cdelta (deletion, cell growth assay) PMID:37787768
- SPOM_SPBC1604.03C: SPBC1604.03cdelta (deletion, cell growth assay) PMID:37787768
- SPOM_SPBC17A3.05C (J domain-containing protein): SPBC17A3.05cdelta (deletion, cell growth assay) PMID:37787768
- SPOM_SPBC557.02C: SPBC557.02cdelta (deletion, cell growth assay) PMID:37787768
- SPOM_SPBC9B6.11C: SPBC9B6.11cdelta (deletion, cell growth assay) PMID:37787768
- SPOM_SPBPB10D8.04C: ssu1delta (deletion, cell growth assay) PMID:37787768
- SPOM_SPCC24B10.18: SPCC24B10.18delta (deletion, cell growth assay) PMID:37787768
- SPOM_SPCC794.15: SPCC794.15delta (deletion, cell growth assay) PMID:37787768
- SPOM_SPCC825.01: SPCC825.01delta (deletion, cell growth assay) PMID:37787768
- srb11 (cyclin CycC-like Srb mediator subunit Srb11): srb11delta (deletion, cell growth assay) PMID:37787768
- stc1: stc1delta (deletion, cell growth assay) PMID:37787768
- sur2: sur2delta (deletion, cell growth assay) PMID:37787768
- sus1: sus1delta (deletion, cell growth assay) PMID:37787768
- svf1 (ER to Golgi ceramide transport protein, lipocalin superfamily Svf1): svf1delta (deletion, cell growth assay) PMID:37787768
- swi3: swi3delta (deletion, cell growth assay) PMID:37787768
- tas3: tas3delta (deletion, cell growth assay) PMID:37787768
- tea1: tea1delta (deletion, cell growth assay) PMID:37787768
- tip1: tip1delta (deletion, cell growth assay) PMID:37787768
- tip41: tip41delta (deletion, cell growth assay) PMID:37787768
- tma20: tma20delta (deletion, cell growth assay) PMID:37787768
- tma22: tma22delta (deletion, cell growth assay) PMID:37787768
- tsc1: tsc1delta (deletion, cell growth assay) PMID:37787768
- tsc2: tsc2delta (deletion, cell growth assay) PMID:37787768
- uba2: uba2delta (deletion, cell growth assay) PMID:37787768
- ubi1 (ubiquitin-60S ribosomal protein L40 fusion protein): ubi1delta (deletion, cell growth assay) PMID:37787768
- ubi5: ubi5delta (deletion, cell growth assay) PMID:37787768
- ubp8: ubp8delta (deletion, cell growth assay) PMID:37787768
- vps11: vps11delta (deletion, cell growth assay) PMID:37787768
- ynd1: ynd1delta (deletion, cell growth assay) PMID:37787768
- ypt7: ypt7delta (deletion, cell growth assay) PMID:37787768
- yta12: yta12delta (deletion, cell growth assay) PMID:37787768
